Organism: Homo sapiens
Source: miEAA, miRTarBase mature

microRNAs (4):
- hsa-miR-3120-3p
- hsa-miR-4668-5p
- hsa-miR-759
- hsa-miR-922

microRNA set: KRTAP5-4
